# Netherton syndrome

Organism: Homo sapiens
Source: Enrichr library Rare Diseases GeneRIF ARCHS4 Predictions
Set type: genes associated with a disease
Resource: https://www.ncbi.nlm.nih.gov/gene/about-generif

Genes (200):
FLG2, GJB4, CAPNS2, JUP, CLCA2, KRT79, SACK1B, PKP1, CASP14, KLF5, IL37, KRT1, SPRR1B, LCE2B, PLA2G2F, GRHL1, GJB2, AHNAK2, KRT13, LGALS7B, SPRR2B, DMKN, KRT14, KRT10, RDH12,
PI3, SPRR2E, SFN, RNASE7, SACK1C, NECTIN4, RAB25, KLK10, PPL, WFDC12, DEFB103B, SULT2B1, KCNK7, CNFN, FAM25A, LORICRIN, SERPINA12, PGLYRP4, KRT6C, CRYBG2, SERPINB12, SERPINB4, CTC-518B2.8, DSC3, KLK5,
TGM3, EPS8L1, KRT6B, KLK12, PSAPL1, GRHL3, MTRNR2L2, IL20RB, DSG3, TRIM29, CARD18, ABCA12, PERP, KRT16, KRT77, GJB5, XKRX, EVPL, DSC2, HAL, CLDN1, PLA2G4D, SPRR4, LCE1E, SERPINB5,
LGALS7, PLA2G4F, SACK1G, SPINK5, SH3RF2, GLTP, FOXN1, C6orf132, SERPINB13, IFFO2, SLURP1, DEFB4B, SCEL, LCE2D, CERS3, LAD1, ACP7, CYP4F22, KRT2, LCE3E, ALDH3B2, DEFB103A, CST6, CALML5, LCE1B,
KLK13, LY6D, LYPD3, PKP3, IVL, NLRP10, ENDOU, LCE6A, SDR9C7, ADGRF4, BPIFC, ALOX12B, RNF39, CRCT1, POF1B, AADACL2, ASPRV1, MAB21L4, IL36RN, A2ML1, FLG, SPRR2F, EPHX3, SPRR2A, FAM25BP,
KRTDAP, LCE3D, SERPINB7, RHCG, CSTA, GJB3, NCCRP1, IL36G, GJB6, TGM1, TMEM86A, CWH43, LCE1C, KLK7, ALOXE3, COL17A1, S100A7, CDSN, CALML3, AADACL3, DEFB4A, PLA2G4E, KLK8, SPRR1A, PNLIPRP3,
KRT4, KRT25, KRT6A, TP63, LCE2A, CRNN, SPRR2D, S100A7A, TCHH, LCE1A, GSDMA, TMPRSS13, HR, SBSN, TMEM79, LIPM, TMPRSS11D, KPLCE, IRF6, DSG1, DGAT2L6, PM20D1, LCE5A, ZNF750, LY6G6C,
NECTIN1, DSC1, BNIPL, AQP3, SLC10A6, SPRR2G, TGM5, DSP, GSDMC, ANXA8L1, PSORS1C2, DUOXA1, PGLYRP3, LCE2C, SDC1, MUC21, AWAT2, KRT78, ELOVL3, KRT23, LCE1F, WFDC5, KPRP, KRT27, RP1-20N18.10
